cervical cancer
Homo sapiens, DisGeNET, all sources

UMLS: C4048328
Class: Neoplastic Process

Score 0.3 or more (34):
FGFR3, HLA-DPB1, STK11, CCND1, CTNNB1, EGFR, HLA-DPB2, MTHFR, STAT3, TERT, VEGFA, HOTAIR, NOTCH1, CASP8, MYC, TP63, ERCC1, MTOR, RARB, JAK2, POU4F1, YY1, APOBEC3B, MIR543, ZNF667-AS1,
WNT2, WNT5A, PIAS3, CLPTM1L, MIR501, BIRC5, CYLD, HES1, NOTCH2

Score 0.1 to 0.3 (53):
CXCR4, HLA-DQA1, CDKN1B, EXOC1, AKT1, BCL2, BMI1, CASP3, CDKN2A, CTLA4, CYP1A1, ERBB2, ESR1, EZH2, FHIT, FOXM1, GSTM1, GSTT1, HIF1A, HLA-DQB1, HLA-DRB1, IFNG, IL1B, IL6, IL10,
MDM2, MMP2, MMP9, PIK3CA, PIK3CB, PIK3CD, PIK3CG, PTEN, PTGS2, SRY, TGFB1, TLR4, TNF, TP53, VEGFC, XRCC1, SMUG1, CADM1, CD274, TLR9, SLC19A4P, PDXP, RBM45, MALAT1, COL11A2P1,
MIR21, MIR34A, H3P10

Score below 0.1, mostly text-mined (1729):
FAS, IL1RN, KRT19, PAX1, TP73, VIM, RASSF1, MEG3, MTDH, MIR126, PARP1, EGF, HLA-A, HLA-B, CXCL8, PCNA, MAPK1, CXCL12, SOCS1, CCNA1, HPGDS, FOXP3, MIR143, MIR145, MIR155,
MIR214, CCK, CDKN1A, DNMT1, IL17A, MAL, MT-CO2, PVT1, SP1, UBE3A, GAS5, NEAT1, MACC1, MIR146A, MIR195, MIR375, COMMD3-BMI1, MTCO2P12, ATM, CA9, EPHB2, FGF2, IGF1, RELA, SIX1,
SYT1, EZR, TNFSF10, GORASP1, WNK1, ARHGAP24, MIR205, MIR424, CDKN3, COL11A2, E2F1, HMGB1, IGF1R, IGF2, IL1A, IRF1, LGALS1, TACSTD2, NFE2L2, MAPK3, RAD51, SOX9, SPP1, TAP2, ZEB1,
SIRT1, SLCO6A1, TAFA4, GSTK1, MIR182, MIR20A, MIR203A, MIR497, CCR2, FASLG, KLF5, CALR, CD28, CD44, CDH1, CHEK1, DAPK1, EIF4E, F2RL1, FOXO1, GABPA, GATA3, GSTP1, HGF, HRAS,
HSPA4, IFI27, IL2, KDR, KRAS, LGALS3, LTA, SMAD4, MMP1, MMP7, MMP14, MPO, MTR, MUC1, NFKB1, NT5E, SERPINE1, PGR, ABCB1, PRL, PSMD9, SERPINB4, CCL2, ST6GAL1, SKP2,
SLC2A1, SOX2, TERC, TIMP2, TP53BP1, XRCC3, SOCS3, ZEB2, HDAC6, ZNRD2, SPAG5, DCTN6, HPSE, TMED7, IL17D, TUG1, CIP2A, VTCN1, BRIP1, IL17F, TWIST2, IL27, TICAM2, MIR107, MIR140,
MIR142, MIR144, MIR200B, MIR206, MIR22, MIR23B, MIR27B, MIR29A, MIR31, MIR93, MIR326, MIR361, CRNDE, CDKN2B-AS1, TMED7-TICAM2, H3P23, ACTN4, JAG1, ALB, AMH, AMHR2, ANGPT2, BIRC2, AR, STS,
BDNF, CALCR, CAT, CDK1, CDC42, CDK4, CDK5, CHI3L1, CISH, CCR5, DNMT3A, DNMT3B, EGR1, ELK1, ERBB3, ESR2, F3, EFEMP1, FGFR2, FGFR4, FOXC1, FN1, FOLR1, FOS, FPR1,
G6PD, GJB1, GLI3, HLA-G, HMGA1, IL4, IL12B, IDO1, JUN, CD82, KRT17, SMAD3, MBL2, MET, MGMT, MRC1, MTRR, MYBL2, NUCLEOLIN, PEBP1, PDCD1, PIN1, PKM, PLAU, POU5F1,
PPARG, RAC1, RBBP4, RPE65, RRM2, ST3GAL4, PMEL, STIL, SLC5A5, SLC9A1, SLN, SOX1, STIM1, TAP1, TCF3, THBS2, TLR2, HSP90B1, UVRAG, NSD2, FOSL1, HMGA2, LGR5, NR1I2, KLF4,
KL, NHERF1, YAP1, KHDRBS1, CKAP4, UBE2C, TMC6, KLRK1, TPX2, TBC1D9, SEC14L2, SETD2, PYCARD, NOP53, STOML2, NDUFA13, SLC52A1, LAPTM4B, DIABLO, SLC12A9, SEMA6A, MRPL36, RUBCNL, CD276, MUC16,
TMC8, MIR10A, MIR124-2, MIR125A, MIR130A, MIR132, MIR139, MIR148A, MIR149, MIR15A, MIR17, MIR18A, MIR183, MIR211, MIR221, MIR27A, MIR34B, MIR337, MIR378A, MIR433, MIR494, MIR506, POU5F1P3, POU5F1P4, UCA1,
MIR940, LINC00958, MICA, KLRC4-KLRK1, BLACAT1, NCK1-DT, NAT2, ACP3, ACTB, ADCYAP1, AGER, ALDH1A1, ALPP, ANGPT1, ANXA1, ANXA5, APEX1, XIAP, APRT, ATF1, AXL, BRCA1, BSG, C1QBP, VPS51,
CA12, CCNB1, CD34, CD36, CD40, CD47, CDH13, CDK2, CDK6, CEBPD, CFTR, COMT, CRK, CRKL, CRP, MAPK14, CYP2D6, CYP2E1, CD55, TIMM8A, DHCR24, NQO1, ATN1, EIF4G2, EPHA3,
EPO, ETS1, FANCD2, PTK2B, FEN1, FOXC2, FLNB, FLT4, FOSB, FUS, GLI1, SFN, GPER1, GSK3B, SERPIND1, HIC1, HK2, HLA-DOA, HOXA1, HOXA9, HOXA11, HSPA5, HSP90AA1, HTC2, ICAM3,
IFNA1, IFNA13, IGFBP3, CCN1, IL12A, IL18, CXCL10, ITGA6, JUNB, JUND, KCNH1, KNG1, STMN1, LCN2, LGALS9, LMX1A, EPCAM, SMAD2, SMAD7, MCL1, MCM2, MCM4, CD46, MDK, MFAP1,
MLH1, MMP11, MMP13, MSI1, MUC4, NCK1, NME1, NOTCH3, NTRK1, OGG1, PA2G4, PRKN, SERPINF1, PEG3, PGD, PPP2R1B, PTPA, PRKAA1, PRKAA2, MAPK8, PRLR, PSG2, PSG5, PSMA1, RAB5A,
RAF1, RALA, RB1, RFC4, ROCK1, ROS1, RRAS, S100A9, ATXN1, SERPINB3, CXCL5, SDC1, SFRP1, SHBG, SLC6A8, SOX4, STAT1, STC1, AURKA, TCF4, TCF7L2, TGFBR1, TGFBR2, TIMP3, SEC62,
TLR3, TNFRSF1B, NR2C2, TRAF6, TSG101, TWIST1, UBE2B, VHL, WNT10B, WNT11, XIST, XRCC2, XRCC5, ZIC2, MZF1, PRDM2, PAX8, IL1R2, DEK, AIMP2, TFPI2, ARID1A, PPM1D, API5, STC2,
USO1, BECN1, TNFRSF11A, TNFRSF10C, NRP1, GGH, TSC22D1, IER3, TIMELESS, MBD2, MTA1, LATS1, PTTG1, CD83, RECQL4, GRAP2, ABCG2, QKI, AIM2, ROCK2, GDF15, BAG3, MDC1, KEAP1, MELK,
HS3ST2, KIF20A, BCAP31, TRIM28, CTDSPL, MSLN, NDRG1, RACK1, TACC3, NXF1, AGR2, AHSA1, TRIM3, PDPN, SPINT2, KLF1, PPP1R13L, PGRMC1, BLCAP, BTG3, COPS6, IL24, WIF1, USP22, SASH1,
DICER1, SIRT3, SUZ12, TRIM29, TNFAIP8, POU2F3, RNF19A, POLDIP2, DGCR5, FBXL5, GREM1, DKK3, IL37, HTRA2, UHRF1, IER5, GOLM1, WT1-AS, NOL7, IL23A, WWOX, DCUN1D1, SYTL2, HCFC1R1, PIWIL2,
RIF1, FBXW7, MCM10, KDM3A, GSDMB, MYDGF, AKIP1, PBXIP1, PCDH10, SLC46A2, ZNF350, SOX17, AKTIP, TBL1XR1, TET1, PPP1R2C, AKNA, HAVCR2, SNHG12, TSLP, FOXQ1, TP53INP1, SLC52A3, CTHRC1, MSI2,
TIPE1, ZEB1-AS1, HOXA11-AS, CASC2, IFNL3, DLX6-AS1, LINC01193, CYCSP38, KMT5A, TUSC8, LINC00511, HAGLR, MIR100, MIR106B, MIR10B, MIR127, MIR137, MIR150, MIR152, MIR187, MIR196A1, MIR199B, MIR200A, MIR204, MIR224,
MIR25, MIR26B, MIR29B1, MIR29B2, MIR30A, MIR135B, MIR331, MIR335, MIR338, MIR381, MIR383, MIR425, MIR429, MIR485, MIR491, MIR146B, MIR193B, MIR499A, MIR503, MIR505, MIR484, MIR486-1, MIR205HG, MIR411, MIR574,
MIR590, MIR605, SNHG4, HULC, OIP5-AS1, TDRG1, MIR758, MIR454, MIR374B, MIR944, CD24, MIR2861, MIR466, LUCAT1, TTN-AS1, CCAT1, SNHG16, SOX21-AS1, TMPOP2, CCAT2, SNHG14, CCEPR, ABCA4, ABL1, ACVR1,
ADAM10, ADAR, ADM, NR0B1, AIF1, AKT2, ALK, ALPI, ANG, ANXA2, ANXA6, APC, APEH, BIRC3, APOB, AQP8, AQP1, ARF1, RHOB, ARHGAP1, PHOX2A, ASTN1, ATIC, ATP7A, ATR,
BAAT, BAG1, BAX, BCHE, BCL2A1, BCL2L2, BCYRN1, BDKRB2, BHMT, PRDM1, BMP7, BNIP3, FOXL2, BRCA2, CA11, CASP7, CAV1, RUNX2, CBR1, CCNA2, CCND3, CD80, CD38, ENTPD1, CD53,
CD68, ADGRE5, CDC6, CDC20, CDC25A, CDC25C, CDK7, CDK9, CDKN2B, CDX1, CEACAM5, CEBPA, CEACAM3, CEACAM7, RCC1, CHRNA4, CKB, CKS2, CLU, CMA1, CCR6, KLF6, SLC31A1, COX8A, CPE,
CPOX, CREM, CRH, CRIP1, CRYZ, CSF1, CSF1R, CSF2, CSN2, CSNK2A1, CSRP1, CTAG1B, CCN2, CTSB, CTSG, CTSL, CTSS, CYBA, CYBB, CYP1B1, CYP19A1, DAP, BRINP1, DCK, DCN,
ACE, AKR1C1, GADD45A, DDT, DDX5, DHX9, DEFB4A, DLX1, DPH1, HBEGF, DUSP3, DVL1, E2F3, TYMP, ECM1, EFNA2, EGR2, EIF4A1, ELF1, ENG, EPAS1, STOM, EPHB4, EPHB6, EPHX1,
EPS8, NR2F6, ERBB4, ERCC2, ERCC4, ERCC5, ESRRA, FABP4, FABP5, FANCA, FANCC, FANCF, FBP1, FHL2, FOXG1, FOXF2, FOXD1, FOXO3, FLG, FLT1, FLT3LG, FRA11A, FRK, FRZB, FSHR,
FTH1P3, XRCC6, GAPDH, KAT2A, GCNT2, GFI1, GPC3, GLB1, GLI2, GNA12, GNAO1, GOT1, GPC1, GPX2, GPX3, GRB7, NR3C1, CXCL3, PDIA3, GSN, GSTM2, GSTM3, GTF2H1, HCFC1, HDAC2,
HGFAC, HLA-C, MNX1, HLA-DQB2, HLA-E, HMGB2, HMGB3, HMMR, HMOX1, NR4A1, FOXA1, FOXA2, HNRNPA1, HNRNPA2B1, HOXA5, HOXA13, HOXB2, HOXB7, HOXB8, HOXC6, HOXC8, HOXC10, HOXD@, HOXD9, HP,
HPGD, AGFG1, HSF1, HSPB1, HSPB2, IAPP, ICAM1, ID1, ID4, IFNA17, IFNB1, IGF2R, IL1R1, IL1RAP, IL4R, IL6R, IL7R, CXCR2, IL13, IL16, INPP5A, IRF3, IRF6, ITGA2B, ITGA4,
ITGA5, ITGAE, ITGAV, STT3A, ITPR3, JAK3, KCNA1, KCNK3, KISS1, KLK1, KPNB1, KRT13, KRT14, L1CAM, LAMB3, LDHA, LEP, LGALS7, LIF, LIG1, LIPA, LNPEP, LOX, LOXL2, CYP4F3,
LTBP3, LYN, MAP2, MBNL1, MCM5, MCM7, MDM4, MECP2, MEF2D, MAP3K3, MAP3K5, MEN1, MEST, MELTF, SCGB2A2, KITLG, MICB, MKI67, MAP3K11, MMP15, MPG, MYO1B, MSH2, MST1, MSX1,
MSX2, MMUT, MYL5, MYOD1, NBN, NDUFB8, NDUFS6, NELL1, NEUROD1, NFATC1, NFKBIA, TONSL, NFX1, NKX6-1, NNMT, NOS1, NOS3, CCN3, NPAT, NPM1, NPTX1, YBX1, OCA2, P2RX7, REG3A,
PAX2, PAX3, PBX3, PC, PDK1, PECAM1, PLA2G4A, PLG, PLK1, PLOD2, PLSCR1, PLXNB1, PML, POLR2E, POU2F1, POU3F3, POU5F1B, PPARA, PPBP, PPIA, PPP1R1A, PPP3CA, PRKAB1, PRKCA, PRKCB,
PRKCD, MAPK6, MAPK10, MAP2K3, MAP2K7, LGMN, MASP1, KLK10, PSEN1, PSMA7, PSMB4, PSMB8, PSMB9, PSMB10, PSMD2, PSMD4, PTBP1, PTCH1, PTGER3, PTGS1, PTK2, PTK6, PTK7, PTN, PTPN6,
PTPN9, PTPN11, PTPN13, PTPN14, PTX3, PXN, RAD21, RAD51B, MOK, RAD52, RAP1A, RAP2B, PLAAT4, RASA1, RASGRF1, RBBP6, RBL1, RBP1, RECQL, REL, REN, REV3L, RNASE3, RNASE4, RNASEL,
RPS6KB1, RPS12, RPS19, S100A1, S100A4, S100A7, S100A11, S100B, SATB1, SCN1A, SCN8A, CCL16, CCL19, CCL22, CXCL6, SDHA, SEL1L, MAP2K4, SFRP2, SFRP4, SRSF1, SGK1, ST3GAL3, SIM1, SLC1A5,
SLC6A6, SLC10A2, SLC16A1, SNAI2, HLTF, SMARCA4, SMN1, SMN2, SMS, SNAI1, SNCB, SNCG, FSCN1, SOAT1, SOX11, SPARC, SRF, SSRP1, STAT2, STAT5A, STAT5B, STAT6, SUV39H1, SYK, MAP3K7,
TAPBP, TAT, TBP, HNF1A, TCF7, TRBV20OR9-2, TDO2, TEK, TERF2, TFF3, TFRC, TGFA, THBD, THBS1, THBS4, THOP1, KLF10, TIAM1, TIMP1, TKT, TM7SF2, TNFAIP2, TOP1, CRISP2, TRAF3,
TRIO, TTR, TUFT1, TYMS, UBB, UBE2E2, UCP2, UGCG, NR1H2, VCP, VDAC1, VDR, WEE1, WNT6, WNT7A, WNT2B, XPNPEP2, XPO1, XRCC4, YWHAZ, ZNF84, MALL, SCLC1, USP7, SLC39A7,
SEM1, PSCA, MFAP5, KMT2D, TCL1A, MIA, NCOA3, NRIP1, SMC1A, TKTL1, AXIN1, BAP1, CDC7, FZD4, FZD7, SOX14, SPARCL1, TAGLN2, NR0B2, UTF1, RECK, GEMIN2, PIK3R3, IFITM1, PDLIM4,
RUVBL1, EIF4EBP3, AKR1C3, NUMB, EIF3F, SRSF9, B4GALT3, ABCC3, NOL4, URI1, RIPK1, TNFSF14, TNFSF9, ADAM9, RAB11A, TNFRSF6B, SNAP23, TNFRSF10D, TRIM24, IL18R1, BANF1, INPP4B, NRP2, CFLAR, CCN4,
PROM1, AKAP4, ASAP2, ARHGEF7, SPHK1, SQSTM1, BCL10, MBD4, P4HA2, RPS6KA4, HSPB3, LIMD1, SEMA5A, SPAG9, CLDN1, USP8, AIFM1, ATG12, EXO1, SCAF11, LPAR2, AURKB, MTA2, UBE2L6, PDLIM7,
STK17A, SOCS6, TRIP4, CD163, NHERF2, SLIT2, PLAA, COX5A, MAP4K4, TBPL1, GOSR1, ISG15, PPIP5K1, KDM4A, NUP93, DCAF1, KMT2B, RASSF2, RBM19, MFN2, SLC12A6, SCO2, ZBTB33, BCL2L11, FRAT1,
PARP2, ABCF2, EBI3, WASF2, RBM5, SPRY1, SPRY2, ABCC4, LILRB2, PAK4, DLEU1, B3GNT3, TUBA1B, SYCP2, NDC80, BASP1, PRMT5, CFDP1, GPNMB, CLEC10A, HOXB13, ENOX2, SEMA4D, SEMA3C, KAT5,
NEBL, ATG7, RNASEH2A, LAMTOR5, MRPL28, TXNIP, POSTN, IGF2BP1, CTCF, POLD3, MASP2, GIPC1, PLAC1, NES, PLK2, SRSF10, ZNF268, SEPTIN9, HCP5, MRPS30, LYVE1, PAPOLA, SUB1, PRDX3, PRSS21,
CCNI, METAP2, TMSB15A, TENT4A, PRDM5, CEP43, KLK8, RASSF8, ZHX1, PDAP1, TUSC2, MGLL, DNAJC8, CPEB3, MLXIP, CARD8, SIRT2, KIN, NT5C2, KDM2A, CEP131, WAPL, SMC5, ARL6IP1, RRS1,
FBXW11, PUM2, SF3B1, ICMT, BRD4, CBX7, SRRM2, ZNF281, MAPK8IP2, LPAR3, CASP14, FAM215A, SH3BP1, NUP62, LDOC1, SNHG1, KIF4A, SLC39A6, BRMS1, PART1, LETMD1, TIPARP, CHTOP, SZRD1, PRPF31,
PTTG3P, CNNM3, LAMP3, FOXP1, BBC3, AGO2, SALL3, AHDC1, DHDH, RBMS3, UBE2S, MCAT, REM1, RGCC, MCTS1, ATAD2, NXT1, MYLIP, BRD7, PRSS50, CCDC106, DNMT3L, ERO1A, EFEMP2, ADGRE2,
KCNIP1, RRM2B, SYCP3, GEMIN4, ASAP1, ASCC1, MLXIPL, ANGPTL4, ING4, DCTN4, NUSAP1, MARCHF2, RXFP3, TLR8, ZBTB7A, RHCG, SFMBT1, TRIAP1, DTL, NCKIPSD, SIRT7, RAB14, KLF13, RBMX2, RTRAF,
GINS2, CMPK1, ERAP1, ATP8A2, GALNT7, SPA17, RIPK4, WNT4, KRT20, DLL4, INO80, RAB39A, TRIM44, AHI1, TRPM7, APTX, ESRP1, DPP8, ST7L, CASZ1, PINX1, MARCHF1, ANKRD40CL, PID1, FKBP14,
ARHGAP17, FANCL, CDCA8, MTPAP, CEP55, GOLPH3L, ATAD3A, TRIM62, VPS53, LARP6, ZNF331, YOD1, OTUD5, NLRP2, ZNF692, URGCP, NBPF1, CHFR, CCAR1, MBD5, DCAF6, HDAC8, DEFB103B, KMT2E, PRMT8,
EIF5A2, PNO1, SMYD2, MEPE, ATXN7L3, ACKR3, AKR1B10, PLAAT1, NUP107, PAK5, SALL4, GFOD3P, CBX8, NDRG2, REXO1, GATAD2B, HECW2, MIB1, ARRDC3, MRTFA, NCOA5, LZTR1, JAM2, AFAP1, APOBEC3G,
HPSE2, CELF6, PRDM14, PCGEM1, LHPP, SEMA4A, ROBO3, RHBDF1, ZMAT3, ARAP3, MARCHF7, USP46, RHPN1-AS1, CENPM, FTO, BRCC3, FSD1, HMBOX1, NDNF, RHBDF2, RABEP2, ZNF671, NANOG, GRHL2, LRRC8E,
ASRGL1, RNF34, ITPKC, ZKSCAN3, COASY, ITIH5, YIPF5, SPRY4, ST6GALNAC5, SHARPIN, EMC6, CCDC3, SESN2, CALN1, JAM3, LONP2, FSD1L, MAGT1, MINDY4, RPAIN, ELOF1, MAK16, SPZ1, CCDC54, AFAP1-AS1,
LINC00467, FOXD2-AS1, ADO, ATAD1, RITA1, AJUBA, SNHG7, KLC4, IL33, CCDC34, WDR20, FOXP2, PRRT2, CYTOR, CMTM7, NACC1, TMEM54, ANIB1, LRG1, TMEM132D, ZG16B, CYB5D2, OSCP1, CMPK2, ZFP42,
PIP5KL1, FUNDC1, DEFB104A, PIWIL4, OR2AG1, LINC00052, ILF3-DT, ZNF582, AMOTL1, FEZF1-AS1, DDX53, IDO2, ADAMTS18, PRSS55, HIPK1, MTLN, MED19, LTO1, MARCHF8, SKA3, LINC00518, CTAG1A, MSRB3, MIR9-3HG, IS1,
SBF2-AS1, H19, GATC, HNF1A-AS1, ZSCAN1, LYPD5, LINC01305, PNPLA1, SACK1H, TMSB15B, TRIM59, ZAR1, MYPOP, STING1, LHFPL4, CA13, FEZF1, CSAG3, ST20, BCAR4, LIAT1, TOB1-AS1, CASC15, RASA4CP, MIRLET7B,
MIRLET7D, MIR106A, MIR122, MIR124-1, MIR130B, MIR134, MIR141, MIR181A2, MIR186, MIR192, MIR197, MIR200C, MIR210, MIR212, MIR215, MIR217, MIR218-2, MIR223, MIR26A1, MIR296, MIR299, MIR301A, MIR302A, MIR30D, MIR30E,
MIR32, MIR320A, MIR7-3, MIR96, MIR99A, MIR99B, DEFB103A, LHX8, PSG8, ZFAS1, MIR148B, MIR324, MIR328, MIR330, MIR340, MIR346, MIR367, MIR376C, MIR370, MIR372, MIR373, MIR196B, MIR377, MIR379, BDNF-AS,
DEFB104B, MIR449A, MIR362, MIR20B, MIR409, MIR202, MIR492, MIR432, MIR498, MIR519D, MIR522, MIR502, CERNA2, LINC01128, LINC02604, MNX1-AS1, NORAD, LINC00273, PSG10P, LGALS7B, PAX8-AS1, SNHG20, MIR421, MIR449B, MIR573,
MIR600, MIR613, MIR618, MIR620, MIR625, MIR630, MIR638, MIR641, MIR655, MAFIP, DNLZ, STXBP5-AS1, SYS1-DBNDD2, MIR802, SNORD111B, VTRNA2-1, MIR744, MIR877, MIR665, MIR216B, MIR874, MIR889, TMPO-AS1, CALML3-AS1, TRAP,
TPT1-AS1, CASC11, TMEM238L, DEFB4B, MIR1284, MIR1246, MIR1297, MIR1266, MIR664A, MIR1202, ALL2, MIR4262, LINC00673, MIR374C, MIR3941, MIR3666, LINC01133, GAS5-AS1, DSCAM-AS1, OCLN, PCAT6, CASP12, GIHCG, DLG1-AS1, MIR4636,
MIR4784, MIR4778, MIR4429, SPRY4-IT1, NNT-AS1, LINC00702, PCAT1, FALEC, PTCSC3, PANDAR, NPTN-IT1, CASC9, LINC01535, EPIST, PCBP2-OT1, MIR6852, MIR6857, MIR8075, MIR6893, GHET1, CSAG2, IRAIN, DDN-AS1, LINP1, GPC3-AS1,
LOC112543491, LNCRNA-ATB, H3P9, H3P40
